CUTANEOUS MALIGNANT MELANOMA
Homo sapiens, Enrichr library GWAS Catalog 2025

Set type: genes mapped to variants associated with a trait
Resource: https://www.ebi.ac.uk/gwas

Genes (64):
TMEM38B, AGR3, DCST2, MXI1, TYR, MC1R, BAIAP2L2, TP53, CYP1B1, SLC45A2, FHIP2B, TYRP1, TLCD5, CDH1, CDKAL1, MCF2L, KLF4, RALY, RAPGEF5, ZNF462, STN1, TUBB3, FTO, MYNN, MITF,
WDPCP, SH3PXD2A, RAD23B, CDK10, RAPGEF1, SYNE2, ATM, ZFP36L1, MKLN1, PLXNB2, GPRC5A, CCND1, RMDN2, TAL2, DSTYK, RTEL1, DTNB, PPARGC1B, HERC2, BACH2, KIAA0930, HAL, ZNG1A, MX2, GDI2,
TPCN2, CASP8, HLA-DQB2, MTAP, OCA2, MFSD12, NIPAL3, CDKN2B, AHR, AKAP12, POT1, GPR37, TERT, CLPTM1L
